microRNA set: PAF1
Species: Homo sapiens
Database: miEAA, NPInter precursor

microRNAs (4):
hsa-mir-1296, hsa-mir-137, hsa-mir-32, hsa-mir-320a
